Organism: Homo sapiens
Source: Gene Ontology annotations
Aspect: biological process
Evidence codes: ISS sequence or structural similarity

Genes annotated directly (1):
- SLAMF8 (SLAM family member 8): involved in, ISS PMID:11313408

GO term: B-1 B cell lineage commitment
The process in which an immature B cell becomes committed to become a B-1 B cell.
Identifier: GO:0002336
Synonyms: B-1 B lymphocyte lineage commitment; B-1 B-cell lineage commitment; B-1 B-lymphocyte lineage commitment
Parent terms: is a B cell lineage commitment; part of B-1 B cell differentiation
